Organism: Homo sapiens
Source: Enrichr library ARCHS4 IDG Coexp
Set type: genes whose expression correlates most with the named gene across public RNA-seq samples
Resource: http://amp.pharm.mssm.edu/archs4

Genes (299):
CLPB, GOLGA6L7, GOLGA6L10, EVX1, RP11-404K5.2, FSCB, GOLGA6D, DKKL1, RP11-244K5.6, TRIM17, RP11-91K8.4, MFAP3L, CLK2P1, GARIN6, C16orf82, TNP2, GGN, GIGYF2, ACTL7A, CRISP2, GOLGA6L6, LELP1, ZDHHC19, PF4V1, OR2H1,
OR11K1P, RP11-613H2.1, UBL4B, VN1R32P, AC073850.6, GOLGA6L5P, TTLL8, AC004987.9, TEX38, CTAGE1, FNDC11, RAD21L1, FAM238B, ASPDH, CCDC196, RGS22, SPATA31A3, U51561.1, TPD52L3, C10orf120, UBE2U, RNASEH1P2, CTC-479C5.6, CST13P, RP11-360D2.1,
C11orf42, ACSBG2, RP5-860F19.8, SH3GL3, SPATA31D4, TBATA, DRICH1, SPPL2C, CTD-2008P7.6, RP4-816N1.8, GOLGA8K, PROCA1, MEX3D, TSSK1B, RP11-1379J22.7, SPATA31C2, GARIN1A, CALR3, SUMO1P1, H1-9P, TPPP2, MYH7B, MROH7, FNDC8, CCDC188,
SPATC1, SPATA31A1, AKAP19, NT5C1B, AL121578.7, BPIFA3, RP11-266L9.3, DCAF1, SMKR1, RP11-403F21.4, EVX2, TCP11, HCN4, ACTRT2, AC000095.12, SPMAP2L, RP11-98J23.1, RNASE11, PRM3, AC213203.1, GOLGA8G, RP11-483E23.2, RP11-1180F24.1, MORC1, C20orf173,
ACRBP, CPAP, DNAJB3P, TEX44, ADAM6, SOFU1, GARIN1B, ANKRD30BP3, SPACA4, SELP, NPIPB4, HOMER2P1, C21orf140, TXNDC2, CTA-246H3.8, ELOA2, DUSP21, SPEM1, KRT18P55, CAPZA3, NPIPB7, TMEM191C, RP11-526D8.7, ODF1, MARCHF10,
TUBB1, MC5R, SLC35G6, MEX3B, LRRC74A, GOLGA8O, TP53TG5, AC130709.1, TEKT5, RP11-402G3.5, DNAJC4, GOLGA8F, GARIN4, ZNF513, AGAP13P, PRSS58, UBQLNL, RP11-798K23.3, TBC1D26, PHF7, MTRNR2L11, ZMYND15, CCDC136, PLCZ1, SPATA31E1,
MS4A14, AL356053.1, GOLGA6L2, RP11-249L12.1, RP11-578F21.9, SMCP, C2orf78, ANKRD53, MROH2B, NCBP2L, SPATA32, C20orf141, FAM209A, SH3BGRL2, EIF4BP8, RNF148, FAM153A, RNF151, BOD1L2, ZSWIM9, GOLGA8DP, SPATA31C1, LMNTD2, GSTA6P, GTF2IP20,
RAB11FIP5, C3orf22, CIMAP1D, TEX56P, ANTXRL, RP11-384K6.6, CXCR2P1, TSSK6, GOLGA8T, RP11-147L13.7, ETNK2, SPATA31F2P, GARIN5B, RP11-848G14.5, SPATA31F1, TBC1D29P, RP11-823P9.3, GOLGA6C, SPEM2, RP11-486O13.5, RP11-974F13.5, TSPAN16, IQCF4P, NSUN4, SPATA12,
CBY2, H1-7, TMPRSS4, AP2A1, ZNRF4, KNCN, TMEM191B, CCDC185, MPIG6B, HOMER2P2, RP13-254B10.1, RTP5, AKAP1, GARIN3, ACTL7B, SPZ1, TSSK3, PCSK4, AQP10, SPATA31A6, CCNY, RP11-114H24.2, RP11-632K20.6, NPIPB6, SLC6A10P,
LOXHD1, RP11-104H15.12, RGS18, CCDC63, SEPTIN4, RP11-578F21.4, GOLGA6B, SPATA31A5, ADAP1, RP11-727F15.14, FAM187B, GTF2IP12, FUNDC2P2, RP11-527L4.9, TMCO5A, TRIM42, HLA-F, RP11-24M17.5, PRM2, GOLGA6L22, RGPD3, GTSF1L, RP11-1023L17.2, SPATA31D3, DBIL5P,
UBQLN3, PRR30, NT5DC4, AKAP3, C10orf62, OR7E101P, CH507-42P11.2, CFAP144P1, PRM1, TNP1, RP11-566K19.5, PPP1R2C, TSSK2, HSPA1L, RP11-457D20.2, TMCO5B, CCDC54, RNF133, STPG3, CABS1, GARIN2, AC005077.14, PGK2, ISG20L2, SPATA31D5P,
HNRNPLP2, KIF2B, TBC1D3G, PRSS37, TMEM191A, RP11-100G15.12, OXCT2, SPATA3, TSKS, MROH5, CTB-134H23.2, GOLGA6L17P, CCDC187, HMGB4, CCDC116, SOX30, TBC1D28, SLFNL1, EFCAB13, AXDND1, HDAC11, ACKR5, DNAJB8, CYP11B1

Gene set: GLRA4 IDG ionchannel ARCHS4 coexpression
